# increased interleukin-6 secretion

Organism: Rattus norvegicus
Source: Rat Genome Database, Mammalian Phenotype annotations

increase in the production or release of a cytokine that stimulates the growth and differentiation of B-cells and is also a growth factor for hybridomas and plasmacytomas, and is produced by many different cells including T-cells, monocytes and fibroblasts

Genes whose perturbation gives this phenotype (1):
- Gja8 (gap junction protein, alpha 8): PMID:27871290

Identifier: MP:0008705
Synonyms: increased B cell stimulatory factor-2 secretion; increased B-cell differentiation factor secretion; increased B-cell differentiation factor-2 secretion; increased B-cell stimulatory factor 2 secretion; increased B-cell stimulatory factor-2 secretion; increased BSF-2 secretion
Parent terms: is a abnormal interleukin-6 secretion
